Sex Hormone-Binding Globulin
Homo sapiens, Harmonizome dataset dbGAP Gene-Trait Associations

A glycoprotein migrating as a beta-globulin. Its molecular weight, 52,000 or 95,000-115,000, indicates that it exists as a dimer. The protein binds testosterone, dihydrotestosterone, and estradiol in the plasma. Sex hormone-binding protein has the same amino acid sequence as ANDROGEN-BINDING PROTEIN. They differ by their sites of synthesis and post-translational oligosaccharide modifications.. http://en.wikipedia.org/wiki/Sex_hormone-binding_globulin (Experimental Factor Ontology, EFO_0003941)

Set type: trait
Association: gene-trait associations curated from genetic association studies
Measurement: genetic association by data aggregation from genome-wide association and other genetic association studies

Genes (2):
- OSBPL1A (oxysterol binding protein like 1A)
- POLR2A (RNA polymerase II subunit A)
